superoxide metabolic process
Drosophila melanogaster, Gene Ontology annotations

The chemical reactions and pathways involving superoxide, the superoxide anion O2- (superoxide free radical), or any compound containing this species.

Identifier: GO:0006801
Synonyms: oxygen free radical metabolic process; oxygen free radical metabolism; superoxide free radical metabolic process; superoxide free radical metabolism; superoxide metabolism
Parent terms: is a reactive oxygen species metabolic process
Child terms with annotated genes: removal of superoxide radicals (7); superoxide anion generation (2)
Aspect: biological process
Evidence codes: IBA biological aspect of ancestor; IEA electronic annotation

Genes annotated directly (1):
- CG11257 (uncharacterized protein): involved in, IBA

Genes annotated directly: involved in, IEA (6):
Ccs Rsod Sod1 Sod2 Sod3 Sodq

Further genes annotated to more specific terms (4):
- Duox (Dual oxidase)
- Nox (NADPH oxidase)
- Prx1 (Peroxiredoxin 1)
- Prx2 (Peroxiredoxin 2)
